Gene set: Lipoma of skin and subcutaneous tissue
Species: Homo sapiens
Database: Enrichr library PheWeb 2019
Set type: genes mapped to variants associated with a trait
Resource: http://pheweb.sph.umich.edu/

Genes (16):
- SLC2A13 (solute carrier family 2 member 13)
- CCN2 (cellular communication network factor 2)
- DLEU1 (deleted in lymphocytic leukemia 1)
- AC024257.1
- PLCG2 (phospholipase C gamma 2)
- OXTR (oxytocin receptor)
- VCX3A (variable charge X-linked 3A)
- ST6GALNAC5 (ST6 N-acetylgalactosaminide alpha-2,6-sialyltransferase 5)
- RYR3 (ryanodine receptor 3)
- OR10AD1 (olfactory receptor family 10 subfamily AD member 1)
- PPP4R1L (protein phosphatase 4 regulatory subunit 1 like (pseudogene))
- MRS2 (magnesium transporter MRS2)
- GRK4 (G protein-coupled receptor kinase 4)
- CAV3 (caveolin 3)
- RAB22A (RAB22A, member RAS oncogene family)
- TRH (thyrotropin releasing hormone)
